# sperm individualization (GO:0007291)

Organism: Drosophila melanogaster
Source: FlyEnrichr library GO Biological Process GeneRIF
Set type: genes linked to the term through PubMed papers that mention both

Genes (11):
- 192347
- blanks (blanks)
- Cds (CDP-diacylglycerol synthase)
- DCTN2-p50 (Dynactin 2, p50 subunit)
- gish (gilgamesh)
- jar (jaguar)
- Lasp (lasp)
- mfrn (mitoferrin)
- mlt (mulet)
- nes (nessy)
- sbr (small bristles)
